microRNA set: GO0046622 positive regulation of organ growth
Species: Homo sapiens
Database: miEAA, miRWalk GO mature

microRNAs (17):
- hsa-let-7b-5p
- hsa-miR-100-5p
- hsa-miR-124-3p
- hsa-miR-1260b
- hsa-miR-148b-3p
- hsa-miR-155-5p
- hsa-miR-16-5p
- hsa-miR-18a-5p
- hsa-miR-193b-3p
- hsa-miR-200a-3p
- hsa-miR-26b-5p
- hsa-miR-30a-5p
- hsa-miR-335-5p
- hsa-miR-375-3p
- hsa-miR-630
- hsa-miR-652-3p
- hsa-miR-92a-3p
